# PSMD5

Organism: Homo sapiens
Source: Enrichr library BioPlex 2017
Set type: proteins that physically interact with the named protein or belong to its complex
Resource: http://bioplex.hms.harvard.edu/

Genes (18):
ADRM1, PSMC1, PSMC2, PSMC3, PSMC4, PSMC5, PSMC6, PSMD1, PSMD10, PSMD11, PSMD12, PSMD13, PSMD2, PSMD3, PSMD4, PSMD6, PSMD7, PSMD8
